OMIM Gene-Disease Associations
Organism: Homo sapiens
Source: Harmonizome
Disease- or phenotype-causing gene mutations for heritable human diseases or phenotypes curated from biomedical publications

PAND3 (panic disorder 3)
PDP1 (pyruvate dehydrogenase phosphatase deficiency; Pyruvate dehydrogenase phosphatase deficiency is a very rare subtype of pyruvate dehydrogenase deficiency (PDHD, see this term) characterized by lactic acidemia in the neonatal period. (Orphanet Rare Disease Ontology, Orphanet_79246))
DEL11P15P14 (chromosome 11p15-p14 deletion syndrome)
CDC73 (parathyroid carcinoma; An endocrine gland cancer located_in the parathyroid glands located in the neck. (Human Disease Ontology, DOID_1540))
MYOT (muscular dystrophy, limb-girdle, type 1a)
FAS (autoimmune lymphoproliferative syndrome, type ia)
ANO5 (miyoshi muscular dystrophy 3)
CP (cerebellar ataxia; A cerebellar disease characterized by ataxia originating in the cerebellum. (Human Disease Ontology, DOID_0050753))
C16DELQ22 (chromosome 16q22 deletion syndrome)
CNTN1 (?myopathy, congenital, compton-north)
MICU1 (myopathy with extrapyramidal signs)
FGG (hypodysfibrinogenemia)
TNPO3 (muscular dystrophy, limb-girdle, type 1f)
STHAG5 (tooth agenesis, selective, 5)
PRICKLE2 (epilepsy, progressive myoclonic 5)
FLNA (heterotopia, periventricular, ed variant)
ENG (telangiectasia, hereditary hemorrhagic, type 1)
BDNF ({obsessive-compulsive disorder, protection against})
CAPN3 (muscular dystrophy, limb-girdle, type 2a)
CNBP (myotonic dystrophy 2)
F13A1 ({venous thrombosis, protection against})
FZD6 (nail disorder, nonsyndromic congenital, 10, (claw-shaped nails))
HGSNAT (mucopolysaccharidosis type iiic (sanfilippo c))
PPKP1B (keratoderma, palmoplantar, punctate type ib)
PRKACA (pigmented nodular adrenocortical disease, primary, 4)
AHCY (hypermethioninemia with deficiency of s-adenosylhomocysteine hydrolase)
CTRCT27 (cataract 27, nuclear progressive)
TMEM165 (congenital disorder of glycosylation, type iik)
BMP15 (ovarian dysgenesis 2)
WDR72 (amelogenesis imperfecta, type iia3)
